Organism: Caenorhabditis elegans
Source: WormEnrichr library GO Biological Process AutoRIF
Set type: genes linked to the term through PubMed papers that mention both

Genes (29):
ace-1, ace-2, acr-12, acr-16, acr-18, cav-1, cav-2, ctl-3, egl-19, emb-27, exc-7, F46C5.9, lig-4, madd-4, rab-3, rab-5, rabx-5, sax-7, sfa-1, skn-1, snb-1, unc-2, unc-25, unc-29, unc-3,
unc-38, unc-50, unc-64, unc-75

Gene set: regulation of synaptic transmission, cholinergic (GO:0032222)
